# MIZORIBINE

Organism: Homo sapiens
Source: DGIdb

Targets (4):
- EHMT2 (euchromatic histone lysine methyltransferase 2): DTC
- GMPS (guanosine monophosphate synthase): inhibitor; ChEMBL
- IMPDH1 (inosine monophosphate dehydrogenase 1): inhibitor; ChEMBL, TTD
- IMPDH2 (inosine monophosphate dehydrogenase 2): inhibitor; ChEMBL
